Set: MP_ABNORMAL_HABITUATION_TO_A_NEW_ENVIRONMENT
Species: Mus musculus
Database: MSigDB 2026.2.Mm, Mammalian Phenotype Ontology
Description: anomaly in the process in which there is a progressive decline of behavioral response probability with an exposure to a new environment
Exact source: MP:0011620

Members (14):
- Atp1a3 (ATPase, Na+/K+ transporting, alpha 3 polypeptide)
- Auts2 (autism susceptibility candidate 2)
- Ccdc88a (coiled coil domain containing 88A)
- Cers6 (ceramide synthase 6)
- Chrnb2 (cholinergic receptor nicotinic beta 2 subunit)
- Dlgap4 (DLG associated protein 4)
- Dtnbp1 (dystrobrevin binding protein 1)
- Gpr88 (G-protein coupled receptor 88)
- Hnrnph2 (heterogeneous nuclear ribonucleoprotein H2)
- Hprt1 (hypoxanthine phosphoribosyltransferase 1)
- Il33 (interleukin 33)
- Lamp5 (lysosomal-associated membrane protein family, member 5)
- Myt1l (myelin transcription factor 1-like)
- Tbr1 (T-box brain transcription factor 1)
